# Matrix Fibroblast 1/(Lipofibroblast) (id:398)

Organism: Homo sapiens
Source: Enrichr library HuBMAP ASCT plus B augmented w RNAseq Coexpression
Set type: marker genes of a cell type
Resource: https://hubmapconsortium.github.io/ccf-asct-reporter/

Genes (98):
ACTA2 ACTG2 ADAM33 ADAMTS12 ADAMTS2 ADAMTS5 ADAMTSL1 ADGRL4 AGTR1 ANGPTL2 ASPN BGN BMPER C1QTNF1 C1QTNF5 C1R C1S CCDC80 CCL11 CDH11 CLEC14A CNN1 COL12A1 COL14A1 COL15A1
COL16A1 COL1A1 COL1A2 COL3A1 COL4A1 COL5A1 COL5A2 COL6A3 CREB3L1 CXCL12 DCN DDR2 DPT EDNRA ELN FAM162B FAM180A FAP FBLN5 FBN1 FGF7 FIBIN FMOD FNDC1 FOXF1
GLT8D2 HAND2 HSPB6 HSPB7 IGFBP5 ISLR ITGA1 ITGA8 KCNJ8 LAMA2 LAMA4 LMOD1 LUM MASP1 MEDAG MFAP4 MRGPRF MXRA5 MYLK MYOCD NID2 NNMT NTF3 OLFML1 OLFML3
PAMR1 PCDH18 PDGFRA PDGFRB PODN POSTN PRKG1 PRRX1 PTH1R RSPO3 SGCD SLIT3 SOD3 SSC5D SULF1 SVEP1 SYNPO2 TBX3 TBX5 TCF21 TEK THY1 WNT2
